Idiopathic Basal Ganglia Calcification 9
Homo sapiens, Rat Genome Database disease ontology annotations

This disease is characterized by a combination of features including ataxia, parkinsonism, headache, and psychiatric and cognitive deficits.

Identifier: DOID:9008685
Synonyms: BASAL GANGLIA CALCIFICATION, IDIOPATHIC, 9, AUTOSOMAL RECESSIVE; IBGC9
Parent terms: is a basal ganglia calcification
Evidence codes: IAGP association of genotype and phenotype

Genes annotated directly (1):
- NAA60 (N-alpha-acetyltransferase 60, NatF catalytic subunit): IAGP from ClinVar; IAGP from OMIM
